endothelial cell-matrix adhesion
Homo sapiens, miEAA, miRPathDB GO Biological process mature

microRNAs (1):
hsa-miR-29a-3p
